DPF3 (double PHD fingers 3)
Homo sapiens, ChEA3 tissue library, retina

Content: genes co-expressed with the factor in samples of this tissue

Co-expressed genes (300):
PSD, MAK, TULP1, SYT1, AMPH, NEURL1, CYTH1, GNB5, NAPB, DNAJC6, PROM1, AP3M2, DIRAS2, AGAP1, PDE6C, SNAP25, JPH3, AKNA, CASZ1, ENO2, JAKMIP1, LRIT2, PRCD, MADD, NRL,
RORA, FRMPD1, DSCAML1, FRMPD2, DNAJC27, CAMK1D, HIPK1, LHFPL3, NTNG2, ATP6V1B2, VPS37A, KCNH2, GUCY2D, NSF, CTBP2, PAIP2B, PACSIN1, SLC24A4, RTN4RL1, KLHL8, LRIT1, GAD1, SEPTIN4, DNM1, SH3GL2,
LHFPL4, OXR1, ATP8A2, MAP2, BICDL1, DOC2B, ELMOD1, CACNA2D4, LRIT3, CEP120, MOAP1, PCARE, CAMTA1, CIPC, ANKRD33, UBE2QL1, CAMK2D, SCAMP5, GOLGA1, STX3, GUCA1C, CNST, WDR20, ARR3, RP1L1,
FAM234B, HS3ST3B1, TNRC6C, HPCAL4, SYNGR1, RGS9BP, PRPH2, CNGB1, MEF2C, PDE6B, CACNB2, ARL3, RAX2, BBS7, PPP2R2B, PLEKHB1, CAMK2G, PLCXD2, POU6F1, ANO2, CPLX3, NECAP1, FAM222A, FRMPD2B, PDZPH1P,
VOPP1, GNAZ, GRAMD1B, AMIGO1, PLCH2, ALDOC, SLC34A1, SLC12A5, MYL4, PTPRN, ROM1, TMCC2, GLB1L2, EFR3A, LPCAT1, SNAP91, GABRG2, KCNB1, RP5-1187M17.10, PWWP2A, CNNM4, CNRIP1, ASB8, GPATCH11, GNAT2,
TSPAN7, DRD1, BBS4, GABRR2, LGALSL, DHRS7, GABRB3, CCDC177, PLCD4, HCN1, EPB41L2, TMEM237, MTMR7, PCBP3, LRTM1, CAMK2B, ABCA4, BICRAL, TTC3P1, GPR162, ELOVL4, ADCY1, TUB, POC5, GABRG3,
SAMD8, GUCA1A, OR13J1, DNM3, ALMS1, GUCY1B1, SEC24B, NCOA1, SGIP1, WDR17, GLMN, KLHL11, CPE, PDE6G, ZFR2, IMPDH1, KCNV2, SYP, CKB, JAK2, TAFA3, CPEB3, KRT222, RPGRIP1, STK35,
HS6ST1, SVOP, GRK1, CRX, SLC39A5, FMN1, TCERG1L, PEX5L, MARCHF9, ACSL6, AIPL1, NKIRAS1, KCNIP2, TRAJ40, ABCG4, ESRRG, DLG4, MTUS1, TMEM132C, REEP2, ARL13B, CLCN4, MAP7, HLF, SLC6A6,
AHI1, RS1, EZH1, ARFGEF1, TPD52, RCVRN, NGRN, TRAJ34, ABLIM2, RD3, NXNL1, TTLL5, LRTM2, ATXN1, CACNA1F, DCLK3, PGBD5, TOGARAM1, RCAN3, IMPG2, SLC8A3, EIF4E1B, HK1, ZNF875, USP2,
TERF2IP, ZBTB34, ADD1, AKAP11, SCAPER, LNP1, GRK7, LAMP5, OPN1MW3, AANAT, TULP4, DENND5B, PANK4, SMAP2, NRXN2, UNC13B, PRR35, GPR137B, SYNPR, CDS1, RNF157, SYNJ1, SNX10, BCL2L2, GNAT1,
DLGAP2, PLEKHM3, ZNF385B, FEM1C, DOK6, TOMM70, BSPRY, BBOF1, PPP1R3F, HK2, TMEM108, SYNDIG1L, SLC32A1, ZC3H6, TRAJ30, PLPP7, DTNBP1, CABP5, KCNIP4, WASF3, RNF170, WIF1, AMER3, CDIPTOSP, CDKL2,
CPNE6, LMTK2, AFF2, TRAJ42, TRAJ41, IGSF21, SNCB, JMJD1C, CFC1, DUSP26, TRAC, TRAJ14, SLC1A7, RASGRP1, TRAJ45, RAB18, MXI1, PLA2G4C, PTPRN2, CPLX4, CADM2, ZPBP, SPEF1, COBLL1, OPN1LW
